# HUVEC

Organism: Homo sapiens
Source: Enrichr library ARCHS4 Cell-lines
Set type: genes most highly and specifically expressed in a cell line or tissue across uniformly processed public RNA-seq samples
Resource: http://amp.pharm.mssm.edu/archs4

Genes (2395):
CYRIA, ISY1, DERL2, SDCBP, CDK2AP1, RPLP1P13, HSD3B2, GRB10, CEP112, SNTB2, HMGB3P3, MRPL54, ATOX1, SLIT3, SGIP1, RPL21P44, MYL6, SNX7, CRACR2A, FLNB, FGF12, FRY, DDX3Y, GNG11, GIPC2,
ZNF665, ST6GALNAC4, LDOC1, RNF135, FKBP14, TMSB15B, CAVIN3, BNIP3P17, MGAT4A, ZNF568, TNFRSF1B, CLPS, CYYR1, VSIG10, ADAM10, POLR2L, VCL, SDHAF2, PLEKHG1, TNS1, BMP4, TBC1D4, SPCS3, FAHD1, GJA4,
INO80D, EXOG, DAPK1, DSTN, CAPG, IGKV1OR-3, TMEM106A, GPN1, SVIL2P, P4HA3, HECW2, TSPYL5, MYL12A, MARCHF2, ITGB8, TMEM179B, TECRL, PDLIM4, EHD4, NAV2, OR7E2P, DDX60L, STX7, PPP2R3C, ADGRL2,
DUSP6, KCNC2, INKA1, RFLNB, COPS6, ZNF18, NDUFA5P11, BMX, KLHDC1, ANKRD33, CAPZA2, TOR1AIP2, MICAL2, RABAC1, KCTD12, CCDC85A, NHLRC1, MT2A, IFITM2, IRAK3, MIXL1, DUSP23, ZNF154, PIK3CG, APLN,
COMMD9, ARHGAP17, MYRIP, OR5C1, NPC2, MPV17, ATP6V1D, SAMSN1, RAB33B, RAB18, GPR4, RAPGEF4, KRT7, TXNL1, PDCL, DPH3, CRTAC1, CH25H, ACVRL1, ADAM23, PDGFRL, ZNF366, KDR, PSMD13, PARVB,
SP100, KLF7P1, KPNA4, NDN, DKK3, CLCN4, LIMA1, RHOC, CDYL2, CCDC90B, HTR7P1, BMP6, FBLIM1, ARPC1A, SMAGP, SOX7, EDN1, ITGBL1, CCIN, SMARCE1P5, SRPX, GASK1B, BCL6B, CDC42BPA, SUSD6,
KLF6, GMPR, HOXD8, ABCG1, GSTT2B, MMRN2, ARMCX6, BCAT1, MEIS1, PLP2, PPP3CA, CARD19, LHFPL6, C9, PRRG1, MAOA, ARPC4, ANXA3, CYP51A1P3, SCARA3, ARSL, POFUT4, FSTL5, RGPD5, GBP4,
SNX29P2, PLAAT3, GTF2A1L, ECSCR, COL4A1, THSD1, CYP2B7P, ICAM2, HOXA7, TMEM256P2, FOXO1, IL3RA, PPP4R1, MYO5A, IGFBP7, TMEM82, EPPIN, ST3GAL1, BGN, SLC38A7, F2R, RPL36AP41, GPR22, RAB8B, SH3TC1,
PLIN2, ZNF662, DNAH8, DNAJA1, HUS1, ARMCX2, OSTCP4, EFCAB5, EXTL2, PTGR1, PIP4K2A, ASRGL1, TFPI2, LRRC49, STEAP1, NAMPTP1, PLPP4, NOP56P3, MARCHF4, MCAM, MTPAP, MOB1A, LOX, AKAP13, LY6G5C,
GRM5, PDE4D, RFTN2, PCDH7, UBE4A, RTCB, CMTM6, BCL2L10, TMEM220, CD9, WLS, WDFY1, ARPC5, SH3RF3, CLDN11, CHST1, GSTA4, MSL3, SELE, AMOTL2, ABRACL, WASHC4, KRCC1, MSR1, TM2D1,
PTPRB, PIEZO2, CETP, DNAAF4, SULT1C4, TMSB4X, FOXP1, BMS1P11, CEP126, WDR1, AKT3, RPL7AP28, CCDC190, NPAS2, NTAN1, MEI4, GPRC5A, PTK2, ARL9, CCDC50, CNN2, ARMC8, EIF2B2, CFAP54, TMEM126A,
RIMKLB, HIF1A, NOVA2, MYO10, EID3, CADM3, DKK1, MBNL2, SLC38A6, GPR180, CDC42, CCNYL1, ARAP3, TNFRSF10C, CRIM1, ASAP2, GSPT2, C1QTNF5, ITGAV, CLEC14A, CLDND1, RAI2, BMPR2, PON3, RGS4,
CADPS2, CASP2, SHANK3, HS3ST1, FEZ1, MCTP1, FGD5, LSM12, COLGALT1, ARPC1B, DNASE1L3, LRRC55, FLNC, KCTD10, IHO1, MAP10, TM4SF1, FLRT2, MTSS1, TM6SF1, H2BW2, GPX8, SRGAP2B, S1PR1, ATG4A,
TXNDC15, FBXO24, CCDC188, NDUFA9, SCGB3A1, LSG1, DDOST, PLPBP, GNG12, MAP3K3, CUBNP2, L3MBTL3, LRCH2, CDH13, ZNF880, PSMB6, CD79B, HLX, RASA3, S100A10, ZFP36L2, CIBAR2, CHFR, COL5A1, CMTM7,
LIMS3, UBE2V2P2, ACKR4, ITGA5, TMEM35A, PSMC1P1, RPL17P17, CTSC, FAM171B, GOLM1, PARD3B, DNAH11, SLFN13, GLI3, DDIT4L, EDNRB, COMMD10, NDUFB8, PTEN, LDHB, ENAM, HMGA2, PINX1, TMEM171, ALS2,
GTF2IRD2P1, DDAH1, FKBP7, HCRTR1, SPART, CD99, PDCL3, NUDT19P5, COL8A1, NUDT4, COA8, CDH2, CCM2L, HTATIP2, TPM1, RSPRY1, CNOT6L, TLNRD1, MYCT1, SYNE3, PSMD9, EGFL7, RPL7L1P12, FRMD8, DEDD,
NDE1P2, PTGIS, R3HDM2P1, SNAPIN, TCAF2P1, CERS5, NR2F2, STARD8, C1GALT1C1, ERO1A, STK32B, IL15RA, PTP4A2P2, FZD4, CYCSP40, NECAP2, LTBP2, CDCP2, CDV3, AADACP1, IGFL4, CD63, SLC5A4, EMP1, CDCA7L,
ENTPD1, SLC35B1, PITPNB, TTC7B, GNAQ, H3-7, PAPSS1, CRK, PTGFRN, CSNK2A2, STX12, RUNX1T1, S1PR4, OR1K1, MED10, SIRT2, BMS1P21, CCDC191, SELENOT, MAT2B, PNMA2, LIPG, DYNLT1, PI16, ASS1P10,
ANKRD36C, CYP46A1, AGKP1, KLHL3, TCTN3, RGR, ASAP1, ST6GAL1, SKIL, ABCA5, NFE2L3, SLC44A1, BASP1, PHACTR2, KCNN3, FCRL2, DNAJC10, GATA3, CPT1C, MSRB3, THSD4, MT1E, DNAJA4, PEAK1, ANKRD1,
HERC4, GIMAP7, NUTF2, TPM4, ZNF85, SPIRE1, PLSCR4, GALNT15, SLC30A3, RBMS2, TXNDC9, USP18, LGMN, TAL1, ADAMTS9, CPNE2, PABPC1P11, SEMA3D, RTL8B, ZNF521, ARPC2, PTPN14, NRROS, GPAT2, RRAS,
SH2B3, RAC2, IL4I1, ANXA2P1, MCFD2, THRAP3, ODF2L, TMEM163, ESM1, ZNF660, LAMC1, EPB41L4A, RBFOX2, CES4A, AFAP1L1, CDK2AP2P1, BECN1, RPS14P4, NR3C2, SLC39A9, AXL, TMBIM4, RPEP1, RAB32, SAT1,
EMP3, ZNF438, GABARAP, GJA1, SLC4A8, BMS1P17, TMEM237, VRK2, JKAMP, CFLAR, ARF6, GALNT17, LIX1L, COL27A1, PHETA2, CDC50A, HSPD1P16, PTPRE, ORAI2, NHSL1, ARL6IP5, RAPGEF3, SNCAIP, CTSO, PLA2G2D,
DRAM1, IGFBP4, PCDH1, PGM2, CRACDL, OPTN, HHIP, PLAT, PEPD, CCDC149, TP53I3, NIN, CELA2A, NAV3, CIDEA, RAB11A, SPATA4, ARHGAP28, DAD1, TMEM33, SLC35F2, PAPSS2, HPSE, EFCAB6, PDE3A,
INO80C, AMPH, SCARB2, NLRP12, ARHGAP18, RALA, SRFBP1, ADTRP, DYRK4, FBN1, FABP4, THAP12P9, SSR2, NNMT, TCN2, GJA5, VEPH1, GGTA1P, THBD, MAGED1, CYSLTR2, FABP5, CCPG1, HMGB3P10, AAK1,
TNFSF18, XRRA1, SPTBN5, UGCG, MTMR6, SEPTIN7, LDLRAD2, DPF3, HIKESHI, SYNJ2, SH3PXD2B, OR1L6, WDFY3, FTH1P19, MOV10L1, PBDC1, LRRC2, PRICKLE1, LPP, CTSB, DNAJC16, CEP89, DNAJC3, GPR173, VWF,
LRRC8A, FGD4, SERF1A, RAET1K, TMEM242, PTCHD3P1, SLCO2A1, PNP, LILRB4, PMP22, TAGLN2, DOCK1, ZNF736P9Y, EML1, TMPRSS11B, HOOK3, SLC17A9, PRKACB, MMP2, BROX, TXNRD2, PHLDA1, DOK5, FOCAD, ZNF608,
ABI3BP, HYI, ZDHHC2, TXNDC5, PSPHP1, SIAH3, SERPINE1, GSTP1, TSPAN12, ANGPT4, NMI, MRPL15, AKR1B1, SPATA7, FAM107B, MYCN, TUBB6, TRPM3, CARD6, MIER1, RORA, TRIAP1, GIT2, TOX, TNFSF4,
SLC24A2, INKA2, SERPINB2, IER3IP1, CAVIN2, ADAMTS18, CD200, GAPDHP59, PRMT2, VPS26A, AP2S1, OSTC, LYVE1, SF3B5, PTGER4P2, CD274, MAP2, MILR1, LAPTM5, DAAM1, GNGT2, LRRC57, CALCRL, ZBTB16, FIS1,
GALNT7, LPAR6, TMEM150C, PRXL2C, PSMB4, PML, TCEAL4, TMTC3, EHD2, TTC16, RPS26P21, PTGER4P3, RAPGEF5, UVRAG, RNF148, BMS1P16, FNDC4, MEF2C, TRIM21, KCNAB1, WWC3, SPAG7, FAR2, TRAM2, SLC35G2,
RBM17P2, EVI2B, OR1L8, EVI5, BNIP2, SYT1, CCL2, NLRC5, TCF15, CHRFAM7A, FRMD4A, MCRIP1, ARSJ, TMEM200A, NOTO, RAD23BP3, KCNJ2, EIF2S1, IQGAP1, AMN1, FZD6, FNDC3B, TNFRSF6B, VOPP1, PSMB5,
PDGFB, DRC11, GLG1, FAM174B, CLEC12B, DAB2, FKBP1C, FAM32A, SULT1D1P, PRKCE, CD300LD, DMAC2, S100A16, IQCF3, HSD17B14, NYNRIN, RBMS1, RPS4Y1, MAP1LC3BP1, ZNF542P, TRIM5, TRPV4, ASB4, LDB2, RPS6KA2,
DNAJB4, ZNF135, PKHD1L1, LY75, SEC14L1, OST4, DNAJC15, BLCAP, SNCA, AASS, SOX18, TPM2, POMC, ADCY4, DYNC1I1, SPOCD1, AAMDC, MLLT11, NHSL2, FCGRT, CSRP1, EXOC3L2, LCN6, TPM3, CD40,
CCNJP2, TG, VSIG1, CTTN, CSF2RB, GCSAML, NCOA7, ACTBP7, ILK, PDE7B, PINLYP, MFAP2, TGFBRAP1, GIMAP1, CARD11, FERMT2, MTND4P25, VEGFC, CLIC4, PRTFDC1, RBMXP4, MAP7D3, PPP1CB, MYO6, PRUNE2,
ABCA9, DOCK9, AHNAK2, ZDHHC13, ANO2, TRBV13, RPS27L, ANKRD28, PAFAH1B2, NUAK1, REEP3, MAPRE2, WIPF1, SEPTIN10, PPP1R18, LETM2, HOXD9, EIF4E2, SH3RF1, NR2F1, MYL12B, BLOC1S3, FBXL7, EYA3, FGD5P1,
TIPE1, CTSL, SUMF1, KANK1, TRBJ2-2P, PSMB10, EPHB2, GADL1, HLA-DPB1, RPL35AP23, GDF3, HSPA12B, FTLP6, HTRA3, MALL, ELN, LSM10, DECR1, TIMM17A, SRGN, TAF7L, MAN1C1, PSORS1C1, INHBA, BLOC1S2,
BTBD7, SMIM12, LAP3, ST8SIA6, GNG5, TRIM26, CDC42EP5, RANBP17, CASP3, PRDM5, CARD16, PALD1, TSGA13, CNTNAP3P2, HLA-E, CCDC80, PLS3, ETNK1, SLC12A2, UNC13C, RIGI, ANXA5, CASP4, BZW1, CHRNB3,
PGM3, VAMP5, BNC1, BLACE, ZNF462, UBE2CP3, RASSF2, GTF2E1, PLCD4, TECPR1, TDRD9, SORBS2, PODN, XAF1, RAP1GDS1, CFAP46, RAP1B, RHOA, RASAL3, PAN3, STX11, SCUBE1, CTBP2P8, CD163, SYCP1,
PTX3, RNF144B, TPST2, PKD1L1, PLAGL1, MAP1LC3A, RAPH1, EPHA2, SIRAL1, CTSS, ULK4P2, COL18A1, CARM1LP, LPXN, FLT1, CCN2, ITGA2, TIGAR, S100A13, CCL23, TNFSF12-TNFSF13, IFNGR2, EVA1C, CMTM3, RSPO3,
PLAUR, KLHL9, GARRE1, VCAM1, BET1, SWAP70, FLI1, MAP4K4, HSPG2, PCDHGA12, ARHGAP24, NPHP1, ANGPT2, KCNC4, ZMAT1, YIPF3, SLC26A4, PSMB8, TMEM255B, OTOGL, UTY, BACE2, B2M, LTBP1, GALR1,
C2CD4B, LAMP2, CLU, TLL1, EFEMP2, GLMP, GBA1, AP1S2, FXYD5, FFAR2, PLA1A, FAM74A4, KIT, NDUFA9P1, ARHGAP1, FADS3, VSIG2, NALF1, TSPAN18, PWP1, ANAPC13, AK5, SLIT2, SPMIP11, DRAXIN,
LDHAL6CP, RGS13, TTC29, NEXN, TRIM38, ETS1, MTMR2, VIT, HAUS1, FILIP1, GSTT2, TSTD1, GNB4, DYNLT3, CHIC2, F2RL2, ING3, CNP, SHISA3, FGFR1, LARP4B, PPP5D1P, CD59, HTR2B, TCF7L1,
KIF13B, CAV1, UPB1, RHOB, CCDC169, XIRP2, GEMIN7, SULF1, FTLP3, F2RL3, NDRG4, EFNB2, FYN, MEDAG, HMGB1P21, KLF12, CELF2, CPQ, CYP2AC1P, PDE1C, LMO2, ANXA2P3, INSYN2B, LAMA4, WARS1,
XXYLT1, MTAP, GAB3, PPP1R3B, CSF3, PKIG, TBC1D8, SEC24D, ENTREP1, PLAC8, CPXM2, PTGES3P1, CACNA2D1, YIPF5, STYK1, GLB1L, PPP1R16B, UBE2D4, CACNG6, SPNS2, TSPAN11, POSTN, RNF149, FAT4, UTRN,
VEZT, FRMD6, GLCE, RPL23AP66, HIGD1AP16, TMX3, GCNT2, STX2, MME, CDC42EP2, RARB, TMEM88, FBXL5, STX8, ADAM9, CLDN10, UBA3, USHBP1, GOSR2, CCDC160, SH3BP5, SH2D3C, TPK1, GIMAP6, CREG2,
TMEM35B, ADAM3A, LRRC8C, AEBP1, PTPRG, GPSM3, EPHB1, H6PD, ZC3HAV1L, UBE2J1, ITSN1, ULK4P1, IPO11, TLK1, OSTF1, LANCL3, ATP6AP2, ACER1, SAMD4A, FBXO39, SCARF1, SELL, HOXB7, HYAL2, ZNF469,
ZNF71, BST1, RRN3P1, TGM2, FBXO40, ZNF185, ATL3, ST8SIA4, ADAMTS7, F2RL1, TM2D2, TMEM236, TGFB1I1, PTPRD, BCAR1P2, SH3BGRL, RGS7BP, RIPK3, ARHGAP20, RPL35AP32, CPNE8, CSNK1A1, FHL1, TAMALIN, RWDD2B,
RASIP1, QPCT, SERPINB9, LRCOL1, SLC43A3, SNCG, OAS2, USP22, CAPZA1, KLHL4, AK1, MYZAP, PLK2, DACH1, EMCN, ANKRD55, LIMS4, PLXNA2, TLR10, LRTM1, ANGPTL2, EPHX4, VIM, AEBP2, YWHAQP6,
MAP4K2, ULK4P3, KIF9, PCDHGB4, FREM3, ARRDC3, HOXA3, PALMD, IFITM3, SHE, ACTR1A, EEF1B2P1, SLC9D1, DCUN1D3, ZNF286B, ADAMTS7P1, CASP7, SBSPON, KPNA3, MMP16, SLC34A2, EDEM2, COPS9, CDK17, MPZL3,
B4GALT6, BCL10, TRIM22, SEC31A, PSMD1, RALB, MTIF3, GIMAP2, PCDHGB7, CDH5, MAST4, RPS12P5, ATF6, ZFP92, AWAT2, GNAI2, SCRN1, HBEGF, LAMB4, SLFN12, TM4SF18, CAVIN1, CIAPIN1, DAOA, GRK5,
KLHL6, REP15, TIMP2, RAB3D, OSBPL10, NRG1, BZW2, MT1M, DAW1, MBNL1, FOXC2, KSR2, NDUFC2-KCTD14, SULT1B1, PMCH, TMEM44, ACKR3, PPP2CB, CACNG7, PTGER4, STYX, RNF34, SPRY2, CLEC4E, SPAAR,
TSPAN6, LRRC43, ERAP2, IL33R, HIF3A, DEGS1, CYP27C1, KCNA7, RAB13, GPR150, GFOD1, MTLN, NCEH1, SEPTIN7P3, GALC, SGMS2, KDM4E, TDRD10, PSMD4P1, PEDS1, CDK14, AP4B1, ZNF22, SCN10A, BMAL2,
CRYZL1, SCHIP1, ITPRIPL2, SLC30A2, FAM76A, CRIP2, CHRNA1, IL2RA, MMP7, DZIP1, S1PR3, RPSAP52, CASP6, LRIG1, SNRK, LYZL4, MAGEH1, ST3GAL6, WHAMMP2, UBE2G1, ADAMTS6, NMT2, NLGN1, SPATA6L, ADGRL4,
TEX35, SMAD9, OR7D2, FAM171A1, SNX6, SELENOW, FIBP, IFI16, NLGN4Y, RPS6P7, PRR29, CLDN14, CLEC10A, CPAMD8, ROBO4, TRBV12-4, GIMAP4, KANK3, POGLUT1, DHH, ST8SIA2, WWTR1, TNFRSF11A, ACOT9, IFT46,
ZNF610, TACSTD2, ZNF286A, MEOX2, KLF8, TRIM34, BPGM, GDI2, ACTBP2, KCNK6, TNFSF15, ARL4A, PRCP, GFOD2, SCN3B, FKBP1A, APP, RASSF9, APBA1, CBR3, ERCC6, LRRTM2, USP4, ZNF583, JAM3,
DYNLL1, AMD1P4, ARL2BP, SPARC, ARHGAP29, MBL1P, TEX30, PYCARD, PCDH17, EOGT, FMNL3, RPS4Y2, TNFSF10, TIE1, GPR143, CD302, SLC30A4, MVP, GRAMD1C, IGKV1OR-2, PLEKHA1, SDF2, TMEM233, HACD4, LIMS2,
RPP40, DUSP11, DDX43, ACTN1, CPLX4, MMP1, LOXL2, SKAP2, GALNTL5, PSAT1P3, RPL12P24, CAV2, CDC42EP3, TCF4, FBN2, ANXA2, USP31, NRG3, FRMD4B, ZSWIM6, SCN8A, GYG1, TJP2, FRG1CP, MT1A,
RAB34, CEP41, DHDDS, DMRTA1, B3GALNT1P1, GIMAP5, EFCAB3, NALCN, ITGA6, PDZD11, FBXL2, ETHE1, OR10V3P, ENG, CALU, ARHGEF28, ELMO1, PROCR, RBX1, TCEAL9, AK9, PREX2, NQO1, CCDC159, RAMP2,
MTMR10, TMEM156, EDEM1, SLC25A53, CCN1, RFLNA, COL5A2, VWFP1, NRN1, VPS29, LRRC70, NOTCH4, ARPC3, CLEC2B, MGARP, OXCT2P1, MARCKS, CYP20A1, PIK3C2B, HEBP1, ADGRG1, DDR2, RANGRF, PIR, PCDHB11,
SH3BGRL3, PRKCH, CTNNA1, BTBD6, PCDH12, GSTO1, RYR3, IFNW1, RPL23AP55, PDP1, ANKRD30BP3, MYCBPAP, SPTLC2, MPZL2, CEP170, WBP1L, HHEX, CLEC4GP1, FKBP11, NMRK1, MAPK1IP1L, BTBD19, TTLL5, CKLF, RASGRP3,
ARHGAP22, PSMD10, DIAPH2, COPB1, LSM3P2, NFU1, MSRA, BCAR3, ANGPTL5, UCHL1, IFFO1, ZNF677, MANSC1, YPEL2, SPESP1, PLSCR1, FOXF1, PLD1, RAPGEF2, RND3, TACC1, EXOC3L1, MRPL22, FAM221A, NUDT19,
DPYD, ZFP3, MOB3A, RGS5, RNASE1, GIMAP8, LINC00674, IL18R1, CD34, FAM110D, CLEC3B, ZNF471, BNC2, GAPDHP55, CST1, MAML3, HTR1B, DOCK10, RCN3, ADAMTSL1, HYAL4, NAT8B, COL4A2, EPHA4, UEVLD,
SPRED3, CDH20, SEC22B, MAGED2, GPR176, LGALS9, RPS20P15, RABIF, ARHGDIB, MLKL, CUEDC2, IMPDH1P10, ARL10, TOX2, H1-1, ADM, INPP5D, PPT1, HSD3BP5, FGF16, DPYSL3, SLC2A6, NID1, ARHGEF15, DENND3,
CUL4B, HMGB1P3, ANXA2P2, PRSS3, SH3GLB1, MLIP, PPFIBP1, EIF1AY, KATNAL1, GOLT1B, TNFRSF10D, SLC5A10, PRR34, CRP, SMAD3, SSTR1, PEA15, ARB2A, FNBP1L, LXN, SHROOM2, LPCAT2, MCC, RPL7P18, LAMTOR2,
TXLNA, NRP1, CDK2AP2P2, GEMIN8, RDH16, ADAMTS4, RECK, TFEC, TMEM256-PLSCR3, SGK1, SFXN3, RPS4XP5, CDR2L, RRAGC, SOX17, KDM5D, UPP1, RSU1P2, DLL4, IFI44L, VASH1, TBL1XR1, SASH1, EEF1A1P5, RIN2,
UROD, ZNF785, FTL, ULBP1, CUBN, CD93, FERMT3, CNGB1, ACVR2A, PTPRK, LYPD1, FCN3, C1QTNF6, APOLD1, RP1L1, MFNG, SIRPB2, SLC7A14, SRL, CNN3, FAM107A, CERK, RAB3B, SYPL1, ZNF702P,
HOXA10, SNURF, CDK2AP2, APOL3, RPL17P40, CALD1, ID3, LYPLA2, ABLIM3, TGFBR2, PCDHGA9, ITPKB, SDCCAG8, HSD17B2, GSDMD, P2RX7, RSU1, GET1, LY75-CD302, ARMCX4, TRIM59, GLTP, HAPLN1, FAM167B, SLC30A7,
HEG1, MARCHF3, PDE4B, ACR, SNRPGP9, PDE10A, SLC20A1, EFEMP1, GBP1, SMURF2, TUBA1A, MS4A6A, RBMXL2, BDH2, CCL7, ITLN1, CLEC1A, CAPN2, CGNL1, GABBR2, RHOG, GCNT1, S100A6, EPB41L3, RFTN1P1,
CACUL1, MGP, CAMK2D, RPL29P11, ZNF365, NAGK, WDFY4, DERA, COLEC12, TREX1, TLR1, GSDMC, PTGS2, BFAR, EPYC, TNFRSF14, GGNBP1, ART4, NPR1, RBM3, SNAPC1, ETV6, REEP5, EID1, IGF2BP3,
SHC1, ZFYVE21, NRK, PTPRM, CPNE5, PALM2AKAP2, DNMBP, EVA1A, CXCL8, CDCA4P1, SELP, MSANTD3, ALDH2, IL7R, BEX4, PDLIM5, PFN2, RGCC, NUDT2, GPR161, ARHGEF10, NF2, DNMT3A, RIT1, SLFN5,
FIGNL2, MERTK, CFP, KIF19, NECTIN3, SUSD5, SLC43A2, SULF2, LYL1, CCDC25, RLIMP1, PTCHD4, MFRP, SVIL, TRAPPC3L, TIPE3, FSTL1, CD109, HTR1D, GALNT1, GSTT4, MGAT4EP, TMEM71, ZDHHC6, NUMB,
PEAR1, ITGB3, ZNF625, ALX1, RAP2C, PPIB, DCBLD1, PODXL, GLIPR1, RFTN1, SGCE, CCNA1, BAZ2B, RGS12, SEMA6D, AP5S1, ANXA2R, CAPN11, ZNF618, ZMAT3, VAT1, CLDN5, GCOM1, TCF23, DYNLT5,
TXLNGY, NEGR1, SNRPN, DYTN, ERG, KRT17P7, PVR, STON1-GTF2A1L, HAPLN3, GBP3, CARD8, ACER3, NLRP1, LRRC37A14P, CASP10, PDLIM1P4, MDFI, PCDHGA10, GPAA1P2, B3GALNT1, OPN1SW, SVIP, SLC66A1LP, GRB14, CSGALNACT1,
COMMD8, PSMG2, DRC3, ARSB, ZNF532, SERPINB8, RBMS1P1, MYOZ2, ERC2, CYP26C1, HOXD1, ITGB1, GRAP, CNTNAP3, ACTG1, SPATS2, MOBP, ADIRF, STEAP1B, FAM124A, SHROOM4, TSPYL3, DDX47, AKAP12, HECA,
HPS1, SSH2, RNF212, PCDHGB6, INPP1, DOCK6, GPAA1P1, ARSD, RBM17P1, CCRL2, ANKRD36, ATP10D, IFI44, FN1, TMEM11, TMEM98, SLC35E4, IL10RB, AFAP1, NBDY, DOCK4, ADSS2, ME3, GRAPL, PPM1F,
CABP4, CACNG8, WASF3, WSB1, PLAC9, CBX3P7, PRKAG2, CDH11, MAGI2, PDGFA, HOXA11, HMGN2P15, RGL1, SUGT1, TAC4, CFI, THSD7A, HBP1, SRSF6, MACF1, FADS6, BEX3, RAX2, GDF6, QKI,
ACTB, MSN, RNASEK, ODAD2, PLA2G4A, WTAPP1, PXDC1, LRRFIP1, PXN, FAM228A, MMP10, CLEC9A, PLEKHG5, SNAP23, MTUS1, THYN1, LILRA6, PLOD1, CDY4P, DGKH, FILIP1L, CFH, CUBNP3, FCRL5, APH1B,
TWSG1, RPL24P4, CYBRD1, FAM3D, DRC12, CCL15-CCL14, KLF7, MYOZ3, FES, ARHGAP23, NAV1, ZNF470, IFNWP19, RELL1, SRPRB, TMEM219, HOXA6, DYSF, VAMP3, BLZF2P, NAA38, MSMP, NLRP14, PLCB1, FHL2,
FAM111A, CCL14, GGT5, LRRC66, ALDH1A2, TRBC2, OTUD6A, PRKAR2B, FAM124B, DCHS1, PARP14, MECOM, COPS8, ZNF518B, UHRF2, MPP4, PCDHGA6, SSR1, CCDC178, MGST3, SPOCK1, CNTLN, CTBP2, CDC26, TNFRSF4,
TINAGL1, COA3, MMRN1, HOXA5, CXCL6, CASP12, ABI3, FAM43A, PHLDB2, CLLU1, TSTD3P, MTMR9LP, ERP27, NAA20, ECI2, ZNF486, LAMB1, BMP2, TMEM39B, RCN1, SMPD1, FRYL, DUSP18, TBX18, LY96,
ZNF570, REM1, CYTL1, ZNF423, CFAP57, PDGFD, LUZP1, NEDD9, NKAPL, TALDO1, PECAM1, C1QTNF4, CCDC81, CLNK, ATP8B1, JAK1, FAM114A1, DCAF12L1, ARF4, MIDEAS, ATG7, TEK, ANO10, SAP30BP, TCEAL1,
LRRC32, GBE1, ETV5, NTM, HHIPL1, ELK3, PABPC5, RAB38, SHISA2, ZBTB38, SLC22A16, CEP170P1, TANC1, TLR4, SUGT1P1, RDX, JCAD, DPYSL2, SYNPO, ZSCAN18, CKAP4, MAP3K7CL, PKD2, SH3BGRL2, TMEM50A,
RHOJ, BTBD10, GZMA, PDCL3P5, PLVAP, TNFSF12, GBGT1, OR7E13P, NPAP1, SNTG1, IKBIP, ATP6V0E1, PLPP5, APOL1, PDIA5, KATNBL1, TCAF2, FAM151B, IFI27, NOL4L, ZNF502, FBLN7, KCNMB1, RCBTB2, DHX8,
PGM2L1, SCN5A, MYADM, ELF1, GNAI3, NOX4, NES, GPX1, SP140L, PTGIR, PREX1, TMSB4Y, LHFPL5, IL32, CXCL1, PRXL2A, PHEX, RAP1BP1, ANKRD36BP1, ARMCX1, IL6ST, USP9Y, HTRA1, NFIB, NOS3,
PDLIM2, NAMPT, WASHC3, COX7A1, TMIGD3, TMSB4XP8, ATP6V0E1P2, DCUN1D4, FEZ2, TAF1L, MYOF, SAMD9L, CNOT9, TMEM25, PLXNA4, DNASE1L1, EEF1AKMT1, PSMD11, NREP, ACE, LEPROT, FRMD5, GLIPR2, C2CD4A, LRMDA,
TXNRD1, SRI, SPHK1, BEST3, CREB3, PRKY, DGKA, BCAR1P1, HDX, MAFF, PDCD1LG2, NDUFC1, HTRA4, DDX10P1, COL13A1, REXO2, SLC7A11, SULT1E1, EPAS1, FLT4, PGGT1B, SLC48A1, LAMTOR1, KIAA1671, PTGS1,
SAR1A, EDIL3, NME7, NR5A2, TCEAL3, NIPSNAP3A, HCLS1, KRT26, TSPAN5, GSTM3P2, PRSS23, TTC28, CCDC167, THBS1, PLA2R1, CTHRC1, NT5E, PON2, RECQL, STAB1, FOSL1, SLC25A34, WFDC12, SH3D19, SCD5,
NPFFR1, PLA2G4C, SLC9A7P1, IL6, CCDC82, ACTR3, PCSK1, CCDC69, ZFY, NXPE3, MED31, BCAP29, OR7E59P, XPNPEP1, MT1L, TSPAN14, TMEM109, CCNJL, ABCG2, ACO1, CNPY4, TNIK, EVC2, SEPTIN11, ANKRD50,
OCIAD2, CD99P1, BORCS7, EEF1B2P3, LIMS1, LATS2, FKBP9, H2AJ, PKIA, CFAP221, RAI14, KIAA1549L, PDLIM3, GNA14, VIP, PCDHGA11, CLIP4, CPA3, SACS, PFKP, CNEP1R1, RGS2, IL1RAPL1, WSCD1, ZNF839P1,
ADGRG6, SLC29A1, PCDHGA8, RNF152, RPGR, ABCB11, SLFN11, ATP6V0D1, STARD3NL, FUT8, SOX4, CNTNAP3B, PSMA1, ACTR10, B3GNT5, UACA, SLC7A7, DIPK2A, CEP162, RBM17P3, NRIP3, LGALS1, MAP4K5, ZNF626, ZNF827,
CTTNBP2NL, SMAD1, PHTF1, HOXA9, TMEM154, EFNA5, ZYX, EEA1, BAALC, CLEC4C, B3GNT8, RPL36AP33, ACTG1P19, ZNF141, MID2, SHANK1, ALDH1A1, PPP1R36, ZFPM2, UBASH3B, ATOH8, ADGRF5, SYTL4, TRAC, LRIG3,
GMFG, PLGLA, MGLL, RASSF8, B9D2, LACTB, FSD1, STARD13, ESAM, ALCAM, GPIHBP1, MAP1B, TMEM235, PLOD2, ANTXR2, CAP1, ECE1, SRGAP2C, DNAJC18, SYNE1, SERPIND1, PLCL1, VSTM1, RPL34P6, SAMD5,
GAL3ST4, HMOX2, SERPINB6, SEC61B, ITGA10, GUCD1, CFL2, TTC1, GALNT6, GNG10, TRIOBP, ORAI1, TRIP4, CNRIP1, SLC22A25, UBE2B, STOM, RAP2B, EXOC6, MRPL17, PXDN, SLC1A1, ARHGAP31, SYT11, PCDH10,
COPS4, ZNF354C, APOL2, CPPED1, ZDHHC21, ABL2, CBLN2, PGF, PHLDB1, IAH1, FAM24B, ELMOD1, CALM1, PARVA, SH3BP2, ZEB1, NRCAM, GABPAP1, IL33, TMEM43, RBMS3, PURG, ITPR2, SLFN12L, SRP14,
ABCA6, RGS3, TRAV13-2, TCEAL7, CEACAM21, P3H1, DIPK1B, PFDN1, GPX7, ARMCX3, CLEC4M, TFPI, MYEF2, LRRC17, LMCD1, SEMA6B, HOPX, ANPEP, NCK1, ACKR1, ICA1, SMAD2, TMCC3, SLITRK4, APBB2,
COMMD1, TAX1BP3, ZNF835, HOXD4, GVINP1, RRN3P2, FGF14, PSMA3, ANXA1, NFIA, LINC00598, SSR3, SYNJ2BP, IL31RA, RNF180, DYNC1I2, DPPA3, RNASE6, TCEAL8, SGCB, PTPN12, MGST2, ZNF385D, PLXND1, DPY19L1,
MMP14, HOXD3, ZEB2, RASSF3, DNAH9, KRT17P5, DIXDC1, TMEM204, SLC2A10, ST6GALNAC3, SEPTIN2, HES2, TMEM47, SRPX2, TSPO, VPS28, TIMM22, HNRNPA1L2, P2RX4, GPR88
